Organism: Sus scrofa
Source: Gene Ontology annotations
Aspect: molecular function
Evidence codes: IEA electronic annotation

Genes annotated directly (2):
- PMS2 (PMS1 homolog 2, mismatch repair system component): contributes to, IEA
- MLH1 (mutL homolog 1): contributes to, IEA

Genes annotated directly: enables, IEA (5):
- ATR (ATR serine/threonine kinase)
- MCM8 (minichromosome maintenance 8 homologous recombination repair factor)
- MCM9 (minichromosome maintenance 9 homologous recombination repair factor)
- MUTYH (mutY DNA glycosylase)
- TREX1 (three prime repair exonuclease 1)

GO term: MutSalpha complex binding
Binding to a MutSalpha mismatch repair complex.
Identifier: GO:0032407
Parent terms: is a mismatch repair complex binding
